Organism: Rattus norvegicus
Source: Gene Ontology annotations
Aspect: biological process
Evidence codes: IDA direct assay; IEA electronic annotation; IEP expression pattern; ISO sequence orthology

Genes annotated directly (18):
- Atp13a2 (ATPase cation transporting 13A2): involved in, IEA; ISO
- Grin2b (glutamate ionotropic receptor NMDA type subunit 2B): involved in, IEP PMID:19643132; IEA
- Ddit3 (DNA-damage inducible transcript 3): involved in, IEP PMID:23934647
- Lrrk2 (leucine-rich repeat kinase 2): involved in, IEA; ISO
- Casp12 (caspase 12): involved in, IEP PMID:23934647
- Th (tyrosine hydroxylase): involved in, IEP PMID:19781568
- Grin1 (glutamate ionotropic receptor NMDA type subunit 1): involved in, IEP PMID:19643132
- Ireb2 (iron responsive element binding protein 2): involved in, IDA PMID:16568477; IEP PMID:17469137
- Hsp90b1 (heat shock protein 90 beta family member 1): involved in, IEP PMID:23934647
- Prkn (parkin RBR E3 ubiquitin protein ligase): involved in, IEP PMID:19781568
- Atp7b (ATPase copper transporting beta): involved in, IEP PMID:24614235
- Hspa5 (heat shock protein family A (Hsp70) member 5): involved in, IEP PMID:23934647
- Dbh (dopamine beta-hydroxylase): involved in, IEP PMID:19276553
- App (amyloid beta precursor protein): involved in, IEP PMID:18583042
- A3galt2 (alpha 1,3-galactosyltransferase 2): involved in, IDA PMID:1569388
- Mfn2 (mitofusin 2): involved in, IEP PMID:28232070
- Grin2a (glutamate ionotropic receptor NMDA type subunit 2A): involved in, IEP PMID:19643132; IEA
- Bace1 (beta-secretase 1): involved in, IEP PMID:18583042

Further genes annotated to more specific terms (3):
- Atf4 (activating transcription factor 4)
- Eif2s1 (eukaryotic translation initiation factor 2 subunit alpha)
- Eif2ak3 (eukaryotic translation initiation factor 2 alpha kinase 3)

GO term: cellular response to manganese ion
Any process that results in a change in state or activity of a cell (in terms of movement, secretion, enzyme production, gene expression, etc.) as a result of a manganese ion stimulus.
Identifier: GO:0071287
Synonyms: cellular response to manganese
Parent terms: is a response to manganese ion; is a cellular response to metal ion
Child terms with annotated genes: response to manganese-induced endoplasmic reticulum stress (3)
